HMG20A (high mobility group 20A) (part 2 of 2)
Homo sapiens, TFLink, small- and large-scale evidence

Targets, continued:
MPLKIP, MPND, MPP1, MPP7, MPPE1, MPST, MPZL1, MRFAP1, MROH8, MRPL13, MRPL15, MRPL28, MRPL30, MRPL32, MRPL35, MRPL39, MRPL40, MRPL44, MRPL45, MRPL46, MRPL58, MRPS11, MRPS18C, MRPS2, MRPS23,
MRPS24, MRPS26, MRPS27, MRPS30, MRPS31, MRPS6, MRRF, MS4A1, MS4A6A, MSANTD2, MSANTD3, MSGN1, MSH5, MSI2, MSL1, MSL2, MSRA, MSRB1, MSTO1, MT2A, MTARC2, MTBP, MTCH1, MTERF3, MTF2,
MTFMT, MTFP1, MTFR1L, MTHFD1L, MTIF2, MTMR10, MTMR14, MTSS1, MTSS2, MTTP, MTUS1, MVB12B, MVD, MXI1, MXRA7, MYBPC1, MYC, MYCBPAP, MYDGF, MYEOV, MYH9, MYL12A, MYL12B, MYLIP, MYO10,
MYO15A, MYO15B, MYO18A, MYO18B, MYO1B, MYO1E, MYO7A, MYO9B, MYOM1, MYOM3, MZT2B, N4BP1, N4BP2L1, NAA16, NAA20, NAB2, NABP1, NACA, NAGK, NAGLU, NANOGP8, NANOS1, NANOS2, NAPG, NARF,
NAT10, NAT14, NAT8, NBAS, NBPF12, NBPF15, NBPF19, NBPF3, NBR1, NCAPG2, NCBP2, NCBP2AS2, NCBP3, NCEH1, NCF2, NCKAP5L, NCMAP, NCOA2, NCOA3, NCOA4, NCOA7, NCOR1, NCSTN, NDE1, NDEL1,
NDFIP2, NDOR1, NDRG2, NDST2, NDUFA12, NDUFAB1, NDUFAF1, NDUFAF5, NDUFB1, NDUFB4, NDUFB6, NDUFC1, NDUFC2, NDUFC2-KCTD14, NDUFS4, NDUFV2, NECAB3, NEDD4, NEDD4L, NEDD9, NEK2, NEK4, NEK7, NELFA, NELFCD,
NEMF, NEMP1, NES, NET1, NEU1, NEU3, NEURL2, NEURL3, NF1, NFAT5, NFATC1, NFATC2, NFATC3, NFE2L2, NFIA, NFIB, NFIC, NFKB2, NFKBIA, NFKBID, NFKBIZ, NFYC, NGEF, NGRN, NHEJ1,
NHERF2, NHLRC1, NHLRC4, NHP2, NHSL1, NIBAN1, NID1, NIPSNAP2, NISCH, NKD1, NKIRAS1, NKIRAS2, NKPD1, NLE1, NLN, NLRC4, NLRC5, NME1, NME2, NME4, NMRAL1, NMT1, NMT2, NOCT, NOD2,
NODAL, NOL11, NOL3, NOL7, NOL8, NOL9, NOM1, NOMO2, NOMO3, NOP10, NOP53, NOP56, NOS3, NOSIP, NOTCH1, NOTCH2NLA, NOTCH4, NOTUM, NOX5, NOXA1, NPC2, NPDC1, NPHS1, NPPB, NPRL2,
NQO1, NQO2, NR1D1, NR1D2, NR1H2, NR1I3, NR2C2AP, NR2F1, NR2F6, NR3C1, NR4A1, NR6A1, NRAS, NRBF2, NRDE2, NRIP1, NRP1, NRSN2, NSA2, NSD3, NSFL1C, NSL1, NSMAF, NSMCE1, NSMCE2,
NSMCE4A, NSUN3, NSUN6, NT5C2, NT5C3B, NT5E, NTMT1, NTNG1, NUAK2, NUDC, NUDCD2, NUDT17, NUDT4, NUDT4B, NUDT7, NUDT8, NUF2, NUFIP2, NUP153, NUP50, NUP54, NUS1, NUTM1, NXN, OAS1,
OBSCN-AS1, OBSL1, OCEL1, ODAD1, ODAM, ODAPH, ODC1, ODR4, OGA, OGDHL, OLFM1, OLR1, OMA1, OMG, OPA1, OPLAH, OPRM1, OR2F1, ORAI1, ORC3, ORC4, ORM1, ORM2, ORMDL3, OSBP2,
OSBPL10, OSBPL6, OSGIN1, OSMR, OTUD4, OTUD7B, OTULIN, OTX1, OVGP1, OXLD1, OXR1, P2RX4, P2RX6, P2RX7, P2RY12, P4HA1, P4HA3, P4HB, PABIR1, PACSIN2, PAFAH1B3, PAFAH2, PAH, PAICS, PAIP2,
PALM2AKAP2, PALM3, PALMD, PAM16, PANK1, PAQR4, PAQR7, PARD6B, PARD6G, PARK7, PARL, PARN, PARP1, PARP10, PARP12, PARP14, PARP16, PARP2, PATL1, PATL2, PAX8, PAXBP1, PAXIP1, PBRM1, PC,
PCCA, PCCB, PCDH9, PCGF2, PCGF5, PCK1, PCLAF, PCMTD2, PCNX3, PCNX4, PCOLCE, PCSK1, PCSK4, PCSK9, PDCD1, PDCD2, PDCD4, PDCD6, PDCD7, PDE11A, PDE4C, PDE4D, PDE5A, PDE6D, PDE8A,
PDGFB, PDGFRB, PDHB, PDHX, PDIK1L, PDK4, PDLIM2, PDLIM5, PDPR, PDRG1, PDS5A, PDSS1, PDXDC1, PDZD7, PDZK1, PEA15, PEBP1, PECAM1, PECR, PEG3, PER2, PERP, PEX3, PEX39, PEX5L,
PFAS, PFDN4, PFKFB1, PGAM1, PGAM5, PGAP1, PGBD5, PGC, PGF, PGK1, PGP, PGRMC1, PGRMC2, PGS1, PHACTR2, PHACTR4, PHF10, PHF11, PHF12, PHF13, PHF20, PHF23, PHF8, PHGDH, PHIP,
PHKB, PHLDA1, PHLDB2, PHRF1, PI4KA, PIAS1, PIERCE1, PIF1, PIGL, PIGM, PIGQ, PIGU, PIK3CA, PIK3CB, PIK3IP1, PIK3R1, PIK3R2, PIK3R3, PIM1, PIM2, PIM3, PIP4K2B, PIP4P1, PIP5K1B, PIPOX,
PITPNC1, PIWIL2, PKD1L2, PKDCC, PKIA, PKLR, PKM, PKNOX1, PKP2, PKP4, PLA2G6, PLAAT5, PLAT, PLBD2, PLCB1, PLCG2, PLCH1, PLCXD2, PLD1, PLEC, PLEKHA6, PLEKHB1, PLEKHG1, PLEKHG3, PLEKHG5,
PLEKHM1, PLEKHM3, PLG, PLGLB1, PLIN2, PLIN3, PLOD2, PLPP6, PLPPR1, PLS1, PLSCR4, PLXDC1, PLXNB1, PLXND1, PM20D2, PMFBP1, PMM2, PMS2, PMVK, PNISR, PNN, PNPLA2, PNPLA7, PNPLA8, PNRC2,
POC1B, POC5, POFUT3, POGK, POGZ, POLA2, POLB, POLDIP2, POLDIP3, POLG, POLQ, POLR1A, POLR1B, POLR1D, POLR1F, POLR1G, POLR1H, POLR2A, POLR2J, POLR2L, POLR3D, POLR3G, POLR3H, POM121, POMK,
POMZP3, PON1, POP7, POR, POU2AF1, POU2AF3, POU6F2, PPA2, PPARD, PPARGC1A, PPAT, PPCDC, PPFIA3, PPIB, PPID, PPIG, PPM1B, PPM1H, PPM1L, PPM1M, PPM1N, PPME1, PPP1R13L, PPP1R26, PPP1R3C,
PPP1R3E, PPP1R8, PPP1R9A, PPP1R9B, PPP2CB, PPP2R2A, PPP2R3B, PPP2R5B, PPP2R5C, PPP3R1, PPP4R1, PPP5D1P, PPP6R1, PPP6R3, PPT1, PQBP1, PRAG1, PRCP, PRDM10, PRDM2, PRDX2, PRICKLE4, PRIMPOL, PRKAR2A, PRKCH,
PRKCI, PRKD2, PRKDC, PRKRA, PRKRIP1, PRLR, PRM3, PRMT1, PRMT5, PRMT7, PRNP, PRODH2, PROX1, PROZ, PRPF18, PRPF40A, PRPSAP1, PRR3, PRR7, PRRC2C, PRRT1B, PRSS2, PRSS27, PRTG, PRXL2A,
PRXL2C, PSD4, PSEN1, PSIP1, PSMA2, PSMA3, PSMA5, PSMA7, PSMB9, PSMC2, PSMC4, PSMD1, PSMD4, PSME4, PSMF1, PSPH, PSRC1, PSTK, PTBP3, PTCD2, PTCD3, PTDSS1, PTEN, PTGES3, PTGES3L,
PTGR2, PTHLH, PTK2, PTK7, PTMA, PTMS, PTOV1, PTP4A2, PTPN12, PTPN14, PTPN18, PTPRA, PTPRG, PTPRH, PTPRK, PTPRM, PTPRN, PTPRS, PTRHD1, PUDP, PUM1, PUS1, PUS10, PUSL1, PVR,
PWWP3A, PXN, PXYLP1, PYGL, PYGO1, PYROXD1, PYROXD2, PYURF, QDPR, QSER1, QTGAL, R3HDM2, RAB11A, RAB11B, RAB11FIP3, RAB12, RAB14, RAB17, RAB18, RAB1A, RAB26, RAB28, RAB30, RAB31, RAB33A,
RAB35, RAB37, RAB3D, RAB3IL1, RAB42, RAB43, RAB5IF, RABIF, RABL2B, RAD17, RAD21, RAD23A, RAD52, RAD9A, RAF1, RAG1, RAI14, RALGAPA1, RALY, RAMP1, RAN, RANBP2, RANBP9, RAP1GAP, RAP1GDS1,
RAP2A, RAPGEF3, RAPGEF6, RARS1, RARS2, RASAL2, RASGRF1, RASSF4, RASSF5, RBBP6, RBFOX2, RBM12B, RBM15, RBM15B, RBM18, RBM23, RBM28, RBM45, RBM47, RBM7, RBPJ, RBSN, RBX1, RCAN1, RCAN3,
RCBTB2, RCC1, RCHY1, RCL1, RCN1, RCOR1, RCOR3, REEP6, RELL1, REP15, REPIN1, RERE, RESF1, RESP18, RETREG2, RETSAT, REV3L, REXO4, RFESD, RFFL, RFLNA, RFX2, RFX3, RFX4, RFX8,
RGMB, RGN, RGR, RGS1, RGS14, RGS20, RGS3, RGS5, RGS9BP, RHBDD3, RHBG, RHEX, RHOBTB2, RHOF, RHOG, RHOH, RHOT1, RHOT2, RIBC1, RICTOR, RILP, RINT1, RIPOR2, RITA1, RMDN1,
RMDN2, RMI2, RMND5B, RNASE11, RNASE2, RNASE4, RNASE6, RNASEH1, RNASEH2B, RNASEH2C, RNASEK, RNASEK-C17orf49, RND1, RNF10, RNF103, RNF111, RNF113A, RNF128, RNF13, RNF130, RNF138, RNF144B, RNF146, RNF149, RNF166,
RNF168, RNF19A, RNF19B, RNF208, RNF225, RNF43, RNF6, RNF7, RNFT2, RNPEPL1, RO60, ROBO3, ROCK2, RORA, RORC, RPA3, RPAP1, RPH3A, RPH3AL, RPL10, RPL12, RPL13A, RPL14, RPL15, RPL19,
RPL22, RPL26L1, RPL27, RPL28, RPL29, RPL3, RPL35, RPL37, RPL39, RPL4, RPL41, RPL5, RPL7A, RPN2, RPP14, RPRD1B, RPS11, RPS15, RPS16, RPS2, RPS20, RPS25, RPS26, RPS27A, RPS29,
RPS3, RPS3A, RPS4X, RPS6KA3, RPS7, RPS9, RPUSD3, RPUSD4, RRAGB, RRAGC, RRAS, RRBP1, RREB1, RRP1, RRP12, RRP15, RRP7A, RSAD2, RSF1, RSPH10B, RSPH10B2, RSPH14, RSPH3, RSPO2, RSRC1,
RSRC2, RSRP1, RSU1, RTKN, RTKN2, RTN4, RTTN, RUBCNL, RUFY1, RUFY2, RUNDC1, RUNDC3A, RUNDC3B, RUNX1, RUSF1, RUVBL1, RUVBL2, RXFP4, RXRB, RXYLT1, RYK, S100A2, S100A4, S100P, S100PBP,
SAA4, SAAL1, SAC3D1, SACK1D, SACM1L, SAFB2, SAMD4A, SAMD4B, SAR1A, SAR1B, SARAF, SARDH, SARM1, SASH1, SATB2, SAXO2, SAXO5, SBF2, SBNO1, SBNO2, SCAF11, SCAI, SCAMP5, SCAND1, SCAND3,
SCAP, SCAPER, SCARA3, SCARB2, SCG3, SCG5, SCGN, SCML4, SCN1A, SCN4A, SCN9A, SCNN1A, SCP2, SCRIB, SCRT1, SCUBE1, SCYL1, SDC2, SDF4, SDHA, SDHC, SDHD, SDS, SEC11A, SEC13,
SEC14L1, SEC14L6, SEC16A, SEC22A, SEC22B, SEC23A, SEC24A, SEC31A, SEC62, SELENOP, SELENOT, SELENOW, SEMA4C, SEMA6A, SENP6, SENP7, SENP8, SEPSECS, SEPTIN1, SEPTIN10, SEPTIN11, SEPTIN12, SEPTIN2, SEPTIN6, SEPTIN8,
SEPTIN9, SERAC1, SERGEF, SERHL2, SERINC5, SERP1, SERPINA1, SERPINA10, SERPINA11, SERPINA12, SERPINA3, SERPINA7, SERPINB1, SERPINB2, SERPINB6, SERPINB8, SERPINB9, SERPIND1, SERPINE1, SERPINF2, SERTAD2, SESN2, SETD4, SETD5, SETDB1,
SETMAR, SEZ6, SEZ6L2, SF3A2, SF3B1, SF3B3, SF3B6, SFI1, SFPQ, SFRP4, SFT2D1, SFXN3, SFXN5, SGK1, SGPL1, SH2D4A, SH2D5, SH2D6, SH3BP2, SH3BP4, SH3BP5L, SH3D19, SH3GL1, SH3GLB1, SH3KBP1,
SH3PXD2A, SH3PXD2B, SH3RF1, SH3TC1, SH3YL1, SHANK2, SHC1, SHC2, SHFL, SHH, SHLD2, SHMT2, SHPRH, SIGMAR1, SIL1, SIRAL1, SIRT1, SIRT4, SIX1, SIX5, SKAP2, SKIL, SKP2, SLBP, SLC11A1,
SLC12A1, SLC12A4, SLC12A6, SLC13A3, SLC16A3, SLC16A5, SLC17A1, SLC17A2, SLC17A8, SLC18B1, SLC1A5, SLC20A1, SLC20A2, SLC22A10, SLC22A11, SLC22A4, SLC22A9, SLC23A1, SLC23A2, SLC24A1, SLC25A10, SLC25A12, SLC25A13, SLC25A15, SLC25A18,
SLC25A25, SLC25A36, SLC25A45, SLC28A1, SLC2A14, SLC2A4, SLC2A5, SLC2A9, SLC33A1, SLC34A1, SLC35A3, SLC35B3, SLC35D1, SLC35D2, SLC35D4, SLC35E2A, SLC35E2B, SLC36A4, SLC38A11, SLC38A2, SLC38A4, SLC38A5, SLC38A6, SLC38A7, SLC38A9,
SLC39A11, SLC39A13, SLC39A3, SLC39A4, SLC39A7, SLC39A8, SLC41A3, SLC44A1, SLC44A4, SLC45A4, SLC46A1, SLC49A4, SLC4A8, SLC50A1, SLC51A, SLC51B, SLC5A10, SLC5A3, SLC60A1, SLC60A2, SLC61A1, SLC66A3, SLC67A2, SLC6A12, SLC6A6,
SLC7A11, SLC7A5, SLC7A6, SLC7A6OS, SLC8A2, SLC8B1, SLC9A1, SLC9A5, SLC9A8, SLC9B1, SLCO2A1, SLCO2B1, SLCO4A1, SLPI, SLTM, SLX4, SLX9, SMAD1, SMAD3, SMAD6, SMAD7, SMARCA2, SMARCA4, SMARCA5, SMARCAD1,
SMARCD2, SMARCE1, SMC1A, SMC3, SMC4, SMC6, SMG1, SMG6, SMG7, SMG8, SMIM12, SMIM15, SMIM19, SMIM20, SMIM26, SMIM29, SMIM30, SMIM8, SMLR1, SMOX, SMPD1, SMPD4, SMURF1, SMURF2, SMYD5,
SNAP29, SNAP47, SNORC, SNRNP27, SNRNP70, SNRPB2, SNRPD1, SNRPD3, SNRPE, SNTG1, SNX1, SNX10, SNX13, SNX18, SNX24, SNX27, SNX31, SNX5, SNX7, SNX8, SNX9, SOCS1, SOCS3, SOCS6, SOCS7,
SOD2, SORBS1, SORBS3, SORL1, SORT1, SOS1, SOWAHA, SOWAHB, SOWAHC, SOWAHD, SOX6, SP100, SP110, SP140L, SP3, SP5, SPACA5, SPACA6, SPART, SPATA1, SPATA13, SPATA17, SPATA20, SPATA4, SPATS2L,
SPCS1, SPG21, SPHK1, SPIN1, SPIN4, SPINK1, SPMIP4, SPOCD1, SPOCK2, SPON2, SPOP, SPPL2A, SPPL3, SPRED1, SPRED2, SPRING, SPRTN, SPRY1, SPRY4, SPSB3, SPTBN1, SPTLC2, SPX, SQSTM1, SRA1,
SRARP, SRCIN1, SREBF2, SREK1IP1, SRGAP1, SRI, SRPK1, SRPK2, SRRD, SRRM3, SRSF11, SRSF5, SRSF7, SS18, SS18L1, SSB, SSBP1, SSBP2, SSR1, SSTR5, SSUH2, ST3GAL1, ST3GAL6, ST6GAL1, ST6GALNAC2,
ST6GALNAC6, ST7, STAB1, STAG1, STAM2, STAMBP, STAR, STAT1, STAT3, STAT4, STC2, STEAP1B, STEAP2, STEEP1, STIL, STIM2, STIP1, STK10, STK11IP, STK3, STK32C, STK35, STK40, STMN3, STN1,
STOM, STOML1, STOML2, STRN, STT3A, STUM, STX16, STX16-NPEPL1, STX17, STX18, STX3, STXBP2, STXBP3, STYXL1, SUB1, SUCLG2, SUGCT, SUGP1, SUGP2, SULT1A2, SULT1C2, SULT1C4, SULT1E1, SULT2A1, SULT6B1,
SUMF2, SUN2, SUN3, SUPT3H, SUPT4H1, SUPT5H, SUSD1, SUSD2, SVBP, SVIL, SVIP, SVOP, SWAP70, SYBU, SYCE3, SYCP2L, SYN1, SYN3, SYNCRIP, SYNE1, SYNE4, SYNJ1, SYNJ2BP, SYNJ2BP-COX16, SYNPO,
SYP, SYT1, SYT4, SYT7, SYT8, SYVN1, SZT2, TAB3, TACC1, TACO1, TACSTD2, TADA3, TAF1, TAF15, TAF1B, TAF2, TAF3, TAF4, TAF5L, TAF6, TAF9, TAFA2, TAFA5, TANK, TAP2,
TARDBP, TARS2, TAS1R1, TASOR2, TATDN3, TAX1BP3, TBC1D12, TBC1D16, TBC1D17, TBC1D19, TBC1D2, TBC1D22A, TBC1D31, TBC1D4, TBC1D5, TBC1D8, TBC1D9, TBCB, TBCEL, TBL1X, TBL1XR1, TBL3, TBX15, TCAF1, TCAF2C,
TCF12, TCF4, TCF7, TCFL5, TCHP, TCIRG1, TCP11L2, TCTN1, TDP1, TDRD7, TEAD1, TEAD4, TECPR2, TEFM, TENT4A, TERF2IP, TET1, TEX12, TEX15, TEX2, TEX264, TEX30, TEX9, TF, TFF1,
TFF3, TFPI, TFR2, TFRC, TG, TGDS, TGFBI, TGFBR2, TGFBR3, TGIF1, TGM5, TGOLN2, TGS1, THADA, THAP6, THAP9, THOC3, THOC5, THRAP3, TIA1, TIE1, TIGD1, TIGD2, TIGD5, TIMM13,
TIMM17B, TIMM29, TIMM50, TIMMDC1, TINAGL1, TIPARP, TIPE1, TIPIN, TIPRL, TJAP1, TJP1, TJP2, TJP3, TK1, TK2, TLCD2, TLE3, TLE6, TLK2, TLR3, TM4SF1, TM4SF4, TM4SF5, TMBIM1, TMBIM6,
TMC4, TMC6, TMCC1, TMCC3, TMCO1, TMCO4, TMCO6, TMED1, TMED10, TMEM101, TMEM102, TMEM121, TMEM123, TMEM127, TMEM138, TMEM140, TMEM14B, TMEM14C, TMEM150B, TMEM167B, TMEM169, TMEM179, TMEM179B, TMEM18, TMEM181,
TMEM182, TMEM186, TMEM203, TMEM205, TMEM212, TMEM217, TMEM219, TMEM223, TMEM229B, TMEM237, TMEM238, TMEM242, TMEM248, TMEM250, TMEM255A, TMEM259, TMEM260, TMEM267, TMEM33, TMEM35B, TMEM37, TMEM39B, TMEM41A, TMEM44, TMEM45B,
TMEM50A, TMEM62, TMEM63A, TMEM68, TMEM70, TMEM71, TMEM82, TMEM86A, TMEM98, TMF1, TMLHE, TMT1A, TMT1B, TMTC3, TMX3, TMX4, TNF, TNFAIP2, TNFAIP3, TNFAIP8, TNFRSF10C, TNFRSF11A, TNFRSF14, TNFRSF1A, TNFSF10,
TNFSF13, TNFSF14, TNFSF4, TNIP1, TNIP2, TNIP3, TNK2, TNNI3K, TNPO1, TNRC6B, TNS1, TNS2, TNS3, TOB1, TOB2, TOGARAM1, TOM1, TOM1L2, TOMM22, TOMM40L, TOP3B, TOR3A, TOR4A, TP53INP1, TP53INP2,
TPD52, TPGS1, TPGS2, TPH2, TPK1, TPM1, TPM3, TPM4, TPRA1, TPRG1, TPT1, TRADD, TRAF3IP3, TRAF6, TRAF7, TRAIP, TRAJ11, TRAJ12, TRAJ27, TRAJ28, TRAK1, TRAK2, TRAM2, TRAPPC14, TRAPPC4,
TRAPPC9, TRBV20-1, TRDMT1, TRIB1, TRIB3, TRIM13, TRIM15, TRIM24, TRIM26, TRIM27, TRIM38, TRIM40, TRIM44, TRIM47, TRIM50, TRIM67, TRIM7, TRIM74, TRIO, TRIP10, TRIP12, TRIP4, TRIQK, TRMT10A, TRMT61B,
TRNP1, TRPC1, TRPV2, TRPV3, TSC22D2, TSC22D4, TSEN15, TSEN2, TSEN34, TSEN54, TSFM, TSPAN1, TSPAN17, TSPAN4, TSPAN8, TSPOAP1, TSPYL2, TSSK3, TTC1, TTC19, TTC27, TTC3, TTC38, TTC39A, TTC39C,
TTI2, TTL, TTLL4, TTR, TUBA1A, TUBA1B, TUBA1C, TUBB2A, TUBB3, TUBGCP3, TUBGCP5, TVP23B, TXNDC11, TXNDC15, TXNDC5, TXNIP, TXNRD1, TXNRD2, TYMP, TYMS, TYSND1, U2SURP, UAP1, UBA1, UBA5,
UBA52, UBA6, UBAC2, UBAP2, UBB, UBE2A, UBE2B, UBE2D1, UBE2D2, UBE2D3, UBE2E1, UBE2E3, UBE2F, UBE2F-SCLY, UBE2N, UBE2Q2P16, UBE2R2, UBE2V2, UBE2Z, UBE3D, UBE4B, UBFD1, UBL3, UBL7, UBP1,
UBQLN1, UBR3, UBR5, UBXN1, UBXN2B, UCHL1, UCHL3, UCHL5, UCN2, UFD1, UFSP2, UGCG, UGGT1, UGT2A3, UGT2B10, UGT2B11, UGT2B4, UGT2B7, UIMC1, ULK4, UMODL1, UMPS, UNC13A, UNC5C, UNC80,
UPP2, UQCC3, UQCRC2, UQCRH, UQCRQ, URB2, URGCP, UROS, USB1, USF1, USF2, USP12, USP15, USP3, USP30, USP36, USP38, USP4, USP40, USP42, USP48, USP49, USP53, USP54, USP7,
USP9X, USPL1, UTP18, UTP3, UTP6, UTRN, UXT, VAMP8, VASN, VCAN, VCF2, VCPKMT, VDAC1, VEGFA, VEGFD, VEZT, VGF, VGLL4, VHL, VIL1, VILL, VIM, VIP, VLDLR, VMA12,
VMP1, VNN3P, VPS13C, VPS18, VPS25, VPS36, VPS45, VPS72, VRK2, VSIG10, VSNL1, VTA1, VTN, VWC2L, VWCE, WAC, WASF2, WASHC2A, WASHC2C, WASHC5, WASL, WBP4, WDFY1, WDFY4, WDHD1,
WDR11, WDR20, WDR25, WDR26, WDR36, WDR45, WDR45B, WDR59, WDR7, WDR70, WDR91, WNK4, WNT2B, WRNIP1, WSB1, WSB2, WWC1, WWP2, WWTR1, XKR9, XPO6, XPOT, XPR1, XRCC2, XRCC4,
XRCC5, XRN1, XTBD1, XXYLT1, XYLB, YAP1, YARS1, YBX3, YEATS2, YIPF2, YME1L1, YY1AP1, ZAP70, ZBBX, ZBTB10, ZBTB14, ZBTB18, ZBTB3, ZBTB35, ZBTB37, ZBTB38, ZBTB4, ZBTB41, ZBTB5, ZBTB9,
ZC3H10, ZC3H12A, ZC3H4, ZC3H7A, ZCCHC2, ZCCHC4, ZCCHC7, ZDHHC18, ZDHHC2, ZDHHC5, ZDHHC8, ZEB1, ZER1, ZFAND2B, ZFAND3, ZFHX2, ZFHX3, ZFP36L1, ZFP36L2, ZFYVE16, ZFYVE28, ZFYVE9, ZGPAT, ZHX3, ZIM2,
ZKSCAN2, ZKSCAN3, ZMIZ1, ZMPSTE24, ZMYND11, ZMYND8, ZNF143, ZNF148, ZNF165, ZNF182, ZNF184, ZNF2, ZNF205, ZNF217, ZNF219, ZNF221, ZNF23, ZNF232, ZNF248, ZNF263, ZNF277, ZNF28, ZNF280D, ZNF282, ZNF286A,
ZNF296, ZNF3, ZNF316, ZNF319, ZNF320, ZNF331, ZNF341, ZNF343, ZNF366, ZNF385A, ZNF394, ZNF397, ZNF398, ZNF420, ZNF425, ZNF443, ZNF444, ZNF451, ZNF468, ZNF48, ZNF491, ZNF501, ZNF503, ZNF514, ZNF518A,
ZNF532, ZNF562, ZNF572, ZNF575, ZNF581, ZNF592, ZNF596, ZNF600, ZNF608, ZNF609, ZNF621, ZNF624, ZNF639, ZNF641, ZNF644, ZNF653, ZNF664, ZNF688, ZNF689, ZNF69, ZNF697, ZNF709, ZNF76, ZNF764, ZNF765,
ZNF772, ZNF773, ZNF775, ZNF778, ZNF782, ZNF783, ZNF786, ZNF799, ZNF813, ZNF821, ZNF827, ZNF84, ZNF843, ZNF878, ZNG1C, ZNG1E, ZNG1F, ZNHIT1, ZNHIT2, ZNHIT3, ZNHIT6, ZNRF1, ZNRF3, ZSCAN30, ZSWIM7,
ZWILCH
